Organism: Rattus norvegicus
Source: Rat Genome Database disease ontology annotations
Evidence codes: ISO sequence orthology

Genes annotated directly (1):
- Rag1 (recombination activating 1): ISO from CTD; ISO from OMIM; ISO from ClinVar PMID:10891452

Disease: Alpha/Beta T-Cell Lymphopenia with Gamma/Delta T-Cell Expansion, Severe Cytomegalovirus Infection, and Autoimmunity
Identifier: DOID:9005774
Synonyms: COMBINED IMMUNODEFICIENCY DUE TO PARTIAL RAG1 DEFICIENCY
Parent terms: is a autoimmune disease; is a Cytomegalovirus Infections; is a T-Lymphocytopenia
